Gene set: PMC5354742 F3
Species: Homo sapiens
Database: Enrichr library PFOCR Pathways 2023
Study: PMC5354742
Set type: genes read from a pathway figure of a published paper
Resource: https://pfocr.wikipathways.org/

Genes (23):
- SLC2A4 (solute carrier family 2 member 4)
- GATA6 (GATA binding protein 6)
- NTS (neurotensin)
- GPHA2 (glycoprotein hormone subunit alpha 2)
- PROK2 (prokineticin 2)
- NT5E (5'-nucleotidase ecto)
- TRPV4 (transient receptor potential cation channel subfamily V member 4)
- CD200 (CD200 molecule)
- PDK4 (pyruvate dehydrogenase kinase 4)
- NFATC2 (nuclear factor of activated T cells 2)
- TDO2 (tryptophan 2,3-dioxygenase)
- CP (ceruloplasmin)
- PER2 (period circadian regulator 2)
- NPPA (natriuretic peptide A)
- PDE7B (phosphodiesterase 7B)
- MMP2 (matrix metallopeptidase 2)
- PDE4D (phosphodiesterase 4D)
- ITM2A (integral membrane protein 2A)
- WNT5A (Wnt family member 5A)
- ADRB3 (adrenoceptor beta 3)
- ACP3 (acid phosphatase 3)
- ALOX15 (arachidonate 15-lipoxygenase)
- PF4 (platelet factor 4)
